THRA (thyroid hormone receptor alpha)
Homo sapiens, ChEA3, GTEx co-expression library

Content: the 300 genes whose expression follows the factor's most closely across GTEx samples

Co-expressed genes (300):
PIANP, TSPAN7, KCNIP1, SHISA7, LGI1, KIRREL3, ARNT2, DCLK2, LMTK3, GABBR1, CELF5, NSG2, PPP2R2B, GNAO1, ASTN1, C1QTNF4, ABI2, CAMKV, SMIM45, FAM171B, SOWAHA, DLG4, LRRC4B, NCDN, RAB40B,
CACNG4, JAKMIP1, PSD, SLC25A23, JPH4, ANKS1B, GABRA2, LSAMP, CPE, MIR9-2HG, CTXN1, SNX32, YJEFN3, NECAB2, RIMS4, CYP46A1, ADCYAP1R1, CACNA1E, ARF3, ASIC1, FBXL16, ARL3, CPNE6, ASPNAT, SYT11,
ARHGEF9, MT3, ADGRB2, CCDC106, CA11, DCTN1-AS1, NPAS3, LRRC7, SLC1A2, HRH3, CDIP1, SOX1-OT, CTNND2, CASKIN1, SYNPR, DLL3, HHIPL1, KBTBD11, ADGRB1, MIR9-1HG, CSPG5, SNN, FAM168A, FRRS1L, ATP9A,
DLGAP3, PALM, SH2D5, PLPPR3, KCNK4, BRINP1, FOXG1, SNPH, BEX4, RGS20, LINC02525, SERP2, SORCS3, GABRA5, RGS7, ACTR3B, STMN3, VSTM2B, MLC1, DPF1, LMF1, TTYH1, CADM2, PPP2R2C, TCEAL2,
LRRTM2, LINC01122, MAPK1, GABRA4, WASF3, PRMT8, FAIM2, PRKACB, GRIA2, KIAA0319, NCAN, GAD2, APBA1, PRKCG, EFNB3, ATP1A2, MED29, PLPPR1, GABRG1, CHST10, CSMD3, JPH3, RAPGEF4-AS1, ADGRB3, NLGN3,
MORN4, CORO2B, EPB41L1, IL17D, SLC1A3, HEPACAM, BCAN, SLC9A6, FAM171A1, LRRTM1, PCYT1B, SCD5, SCN3A, APC2, HABP4, HPCAL4, RPRML, GRIN2B, ST8SIA3, GPC5, MAGI2, NDP, NIM1K, NR2E1, LIX1,
DLG2, CDH4, GRM3, PDZD4, GABRB3, LINC00641, INSYN2A, HCN2, FMN2, PTPRA, AKAP5, WNT10B, GRIA3, TTBK1, PREPL, CSRNP3, AJAP1, SNTG1, NCS1, NDRG2, ACBD7, DACH2, CGREF1, SPRYD3, AQP4,
MAP3K10, BAIAP2-DT, SLC6A1, PTPRZ1, LAMP5, GRIN1, PLPPR5, LINC01616, SEPTIN5, NR4A2, PPP3CA, FKBP1B, CACNG7, ZIM2-AS1, PSD2, SEPTIN3, NGRN, BEX2, REEP2, ATP1B2, CAMK1G, NYAP1, NTRK2, GRID1, SLC32A1,
MEGF8, PPFIA2, CSMD2, IDS, GNAL, TSPYL4, GAD1, CDH20, B4GALNT4, KCNF1, B4GAT1, KCNQ3, PHYHIP, FAM107A, CRB1, BTBD9, CELF4, TMEM240, CTNNA2, KCTD4, ZNF428, DCX, NTSR2, PPP3R1, ELFN2,
GABRB1, DEAF1, CDK5, MAGEE1, PTPN5, NRSN1, MYT1L, ARPP19, HSPBP1, KCNQ2, POU3F3, NRSN2, LHFPL3, DYNLL2, ARHGEF26-AS1, LINC01284, C2orf80, CFAP20DC-AS1, RIPPLY2, STOX1, GPM6A, LRRC3B, GNG7, LINC00290, ANK2,
NKAIN4, SLITRK2, NUDCD3, GDAP1, TAGLN3, EHMT2, EFR3B, SEZ6, VAC14-AS1, LYRM9, PPP1R16B, ASPHD1, AHCYL1, KCNIP4, SP9, KIF1A, AMZ1, SOX2, CIT, BRSK1, MTSS2, ETNPPL, GAREM2, MAPRE3, CPT1C,
GPRC5B, AIFM3, TSR2, PACSIN1, NRG3, MAP6, LINC01114, MAPK4, HSD11B1L, DTNA, PEA15, CHRNB2, GDI1, GPR158-AS1, CEP15, PANTR1, POU3F2, ITM2C, OMG, LRRC4C, PNMA2, LANCL2, SLC35F1, FBXO2, NORAD
